body length variant
Caenorhabditis elegans, WormBase phenotype annotations

Animals vary in the distance between anterior and posterior ends of the animal from that observed in control animals.

Identifier: WBPhenotype:0001726
Parent terms: is a body size variant
Child terms with annotated genes: long (207); small (655); dumpy (408)
Further genes annotated only to more specific terms: 1115

Genes whose perturbation gives this phenotype (15):
- dcaf-13 (DDB1- and CUL4-associated factor 13): (RNAi) WBPaper00064511
- paqr-2 (Adiponectin receptor protein): (allele) WBPaper00044247
- san-1 (BUB1 N-terminal domain-containing protein): (allele) WB:WBVar00241260
- mel-11 (cGMP-dependent protein kinase interacting domain-containing protein): (allele) WBPaper00002726
- ppt-1 (Palmitoyl-protein thioesterase 1): (allele) WBPaper00045834
- R13H8.5 (ncRNA): (allele) WBPaper00049281
- daf-16 (Forkhead box protein O): (allele) WBPaper00049281
- aass-1 (Saccharopine dehydrogenase): (allele) WBPaper00055974
- col-141 (Nematode cuticle collagen N-terminal domain-containing protein): (RNAi) WBPaper00055425
- R13H8.6: (allele) WBPaper00049281
- R13H8.3 (ncRNA): (allele) WBPaper00049281
- mud-1: (allele) WB:WBVar00241235
- R13H8.4 (ncRNA): (allele) WBPaper00049281
- adt-2 (A disintegrin and metalloproteinase with thrombospondin motifs adt-2;Peptidase M12B domain-containing protein): (RNAi) WBPaper00038069
- snx-3 (Sorting nexin-3): (allele) WBPaper00053421
